regulation of double-strand break repair
Danio rerio, Gene Ontology annotations

Any process that modulates the frequency, rate or extent of double-strand break repair.

Identifier: GO:2000779
Parent terms: is a regulation of DNA repair
Regulates: regulates double-strand break repair
Child terms with annotated genes: regulation of double-strand break repair via homologous recombination (19); negative regulation of double-strand break repair (9); positive regulation of double-strand break repair (12); regulation of double-strand break repair via nonhomologous end joining (3)
Aspect: biological process
Evidence codes: IBA biological aspect of ancestor; IEA electronic annotation; IMP mutant phenotype

Genes annotated directly (3):
- ppp4r3a (protein phosphatase 4 regulatory subunit 3A): involved in, IBA
- dek (DEK proto-oncogene): involved in, IEA
- tp53 (tumor protein p53): acts upstream of or within, IMP PMID:25698579

Further genes annotated to more specific terms (25):
pias4a, rnf8, tp53bp1, rtel1, terf2ip, parpbp, skp2, cgasa, rnf169, firrm, kmt5b, klhl15, spire2, actr2a, polq, mrnip, si:ch211-127m7.2, spire1a, wdr48b, tex15, hdgfl2, actr2b, helb, slf1, shld2
